Organism: Homo sapiens
Source: Harmonizome dataset ENCODE Transcription Factor Binding Site Profiles
Set type: transcription factor binding site profile
Association: gene-transcription factor binding site profile associations by binding of transcription factor near transcription start site of gene in cell line
Measurement: transcription factor DNA-binding by ChIP-seq

Genes (2164):
A2ML1, A4GALT, AAA1, AAAS, AADAT, AAK1, AAMDC, AAMP, AANAT, AARS2, AASDHPPT, AASS, AATF, ABCA1, ABCA15P, ABCA17P, ABCA2, ABCA3, ABCA7, ABCB10, ABCB6, ABCB7, ABCB8, ABCB9, ABCC10,
ABCC4, ABCC5, ABCD1, ABCD2, ABCD4, ABCE1, ABCF2, ABHD1, ABHD12, ABHD14A, ABHD14A-ACY1, ABHD14B, ABHD15, ABHD17C, ABHD18, ABHD3, ABHD4, ABHD5, ABHD8, ABI1, ABI2, ABI3BP, ABLIM3, ABR, ABT1,
ABTB2, ABTB3, ACAA1, ACACA, ACAD11, ACAD8, ACADSB, ACADVL, ACAP3, ACAT1, ACAT2, ACBD3, ACBD4, ACBD5, ACBD6, ACBD7, ACCS, ACER2, ACER3, ACHE, ACIN1, ACKR3, ACLY, ACO1, ACOT1,
ACOT11, ACOT13, ACOT2, ACOT7, ACOX1, ACP2, ACP6, ACRV1, ACSF2, ACSL3, ACSS2, ACTA2, ACTB, ACTC1, ACTG1, ACTL10, ACTL6A, ACTL8, ACTN1, ACTR1A, ACTR1B, ACTR3, ACTR3B, ACTR6, ACTR8,
ACVR1, ACVR1C, ACVR2A, ACY1, ACYP2, ADA, ADAM12, ADAM15, ADAM17, ADAM19, ADAM23, ADAM32, ADAM33, ADAM9, ADAMTS1, ADAMTS10, ADAMTS12, ADAMTS14, ADAMTS15, ADAMTS16, ADAMTS17, ADAMTS2, ADAMTS3, ADAMTS4, ADAMTS5,
ADAMTS7, ADAMTS8, ADAMTS9, ADAMTS9-AS2, ADAMTSL2, ADAMTSL4, ADAMTSL5, ADAP1, ADCK1, ADCK2, ADCK5, ADCY1, ADCY4, ADCY5, ADCYAP1, ADD1, ADD2, ADGRA2, ADGRA3, ADGRB2, ADGRG2, ADGRG6, ADIRF, ADISSP, ADK,
ADM, ADM5, ADNP, ADORA1, ADORA2B, ADPGK, ADPRM, ADPRS, ADRA1A, ADRA1B, ADRA1D, ADRA2A, ADRA2B, ADRA2C, ADRB2, ADRB3, ADRM1, ADSL, ADSS1, ADSS2, AEBP1, AFF1, AFG3L2, AFMID, AFP,
AFTPH, AGA, AGAP1, AGAP11, AGAP3, AGBL1, AGBL3, AGBL5, AGFG1, AGMAT, AGO1, AGO2, AGPAT2, AGRN, AGTPBP1, AGTRAP, AHCY, AHCYL1, AHDC1, AHNAK, AHSA1, AHSG, AIF1L, AIFM2, AIG1,
AIMP2, AIP, AIPL1, AIRIM, AJAP1, AJM1, AJUBA, AK3, AK7, AK9, AKAP1, AKAP5, AKAP8L, AKIRIN2, AKR1A1, AKR1B1, AKR1B15, AKR1C1, AKR1C2, AKR1E2, AKR7A2, AKT1, AKT2, AKTIP, ALAD,
ALAS1, ALCAM, ALDH16A1, ALDH1A2, ALDH1B1, ALDH1L2, ALDH3A2, ALDH3B1, ALDH4A1, ALDH5A1, ALDH6A1, ALDH7A1, ALDH9A1, ALG10, ALG10B, ALG11, ALG12, ALG13, ALG1L1P, ALG2, ALG3, ALG5, ALG6, ALG8, ALG9,
ALK, ALKBH1, ALKBH2, ALKBH3, ALKBH4, ALKBH5, ALKBH6, ALKBH8, ALMS1, ALOX12P2, ALOXE3, ALPL, ALS2, ALS2CL, AMACR, AMDHD1, AMER1, AMFR, AMIGO2, AMIGO3, AMMECR1L, AMN1, AMOTL1, AMOTL2, AMPD3,
AMZ1, ANAPC1, ANAPC10, ANAPC2, ANAPC5, ANAPC7, ANG, ANGEL1, ANGPT1, ANGPTL2, ANGPTL4, ANGPTL5, ANK3, ANKAR, ANKFY1, ANKH, ANKIB1, ANKLE1, ANKLE2, ANKMY1, ANKMY2, ANKRD10, ANKRD11, ANKRD13B, ANKRD13C,
ANKRD13D, ANKRD17, ANKRD18A, ANKRD18DP, ANKRD19P, ANKRD2, ANKRD20A1, ANKRD20A4P, ANKRD20A5P, ANKRD26, ANKRD30BL, ANKRD31, ANKRD34A, ANKRD36, ANKRD36B, ANKRD37, ANKRD39, ANKRD44, ANKRD46, ANKRD50, ANKRD52, ANKRD53, ANKRD6, ANKRD63, ANKS6,
ANLN, ANO10, ANO3, ANO6, ANO9, ANP32B, ANP32E, ANTXR1, ANTXR2, ANXA11, ANXA2P2, ANXA2R, ANXA4, ANXA5, ANXA6, ANXA7, AOC2, AOX1, AP1AR, AP1B1, AP1G2, AP1S3, AP2A2, AP2M1, AP3B1,
AP3M1, AP3M2, AP3S1, AP4B1, AP4E1, AP5M1, AP5S1, APAF1, APBA1, APBA3, APBB1, APBB1IP, APBB2, APC, APH1B, API5, APLF, APLP2, APMAP, APOA1, APOA5, APOB, APOBEC1, APOBEC3B, APOBEC3C,
APOBEC3F, APOE, APOL2, APOLD1, APOM, APOO, APP, APPL1, APPL2, APRT, AQP11, AQP3, AQP6, AQP7, AQR, ARAF, ARAP1, ARCN1, ARF1, ARF3, ARF4, ARF5, ARF6, ARFGAP2, ARFGEF2,
ARFIP1, ARFRP1, ARG2, ARHGAP10, ARHGAP11B, ARHGAP12, ARHGAP17, ARHGAP19, ARHGAP19-SLIT1, ARHGAP21, ARHGAP22, ARHGAP23, ARHGAP24, ARHGAP26, ARHGAP27, ARHGAP29, ARHGAP4, ARHGAP42, ARHGAP5, ARHGAP5-AS1, ARHGDIA, ARHGEF1, ARHGEF10L, ARHGEF12, ARHGEF16,
ARHGEF17, ARHGEF2, ARHGEF26, ARHGEF26-AS1, ARHGEF3, ARHGEF39, ARHGEF40, ARID1A, ARID2, ARID4A, ARID4B, ARID5A, ARID5B, ARIH1, ARIH2, ARIH2OS, ARK2N, ARL10, ARL15, ARL2, ARL2-SNX15, ARL3, ARL4A, ARL4C, ARL5A,
ARL5C, ARL6, ARL6IP1, ARL6IP6, ARL8B, ARMC10, ARMC12, ARMC5, ARMC6, ARMCX5, ARMCX5-GPRASP2, ARMCX6, ARMH1, ARPC1A, ARPC3, ARPC4, ARPC4-TTLL3, ARPC5, ARPC5L, ARPP19, ARRB1, ARRB2, ARRDC1-AS1, ARRDC3, ARSA,
ARSB, ARSI, ARSJ, ARSK, ART4, ARTN, ARV1, ASAH1, ASAP1, ASAP2, ASAP3, ASB2, ASB3, ASB6, ASB8, ASB9P1, ASCC2, ASF1A, ASF1B, ASIC1, ASNS, ASNSD1, ASPA, ASPHD1, ASS1,
ASTL, ASXL1, ATAD1, ATAD2, ATAD2B, ATAD3A, ATE1, ATF1, ATF2, ATF4, ATF6, ATF6B, ATF7, ATF7IP, ATG101, ATG12, ATG13, ATG16L1, ATG16L2, ATG2A, ATG3, ATG4C, ATG7, ATL1, ATL2,
ATL3, ATM, ATMIN, ATN1, ATOH7, ATOH8, ATOX1, ATP10A, ATP10D, ATP11A, ATP11B, ATP13A1, ATP1B1, ATP1B3, ATP2A2, ATP2B4, ATP5F1A, ATP5F1D, ATP5F1E, ATP5IF1, ATP5MC2, ATP5MC3, ATP5ME, ATP5MG, ATP5MJ,
ATP5PF, ATP5PO, ATP6AP1, ATP6V0A1, ATP6V0B, ATP6V0C, ATP6V0CP3, ATP6V0D1, ATP6V0E1, ATP6V0E2, ATP6V1A, ATP6V1B2, ATP6V1C1, ATP6V1D, ATP6V1F, ATP6V1G1, ATP6V1G2, ATP7A, ATP7B, ATP8A1, ATP8B2, ATP8B3, ATP9A, ATPAF2, ATRN,
ATXN1, ATXN1L, ATXN2L, ATXN3, ATXN7L1, ATXN7L2, ATXN7L3, ATXN7L3B, AUP1, AURKA, AURKAIP1, AVIL, AVPI1, AVPR1A, AVPR2, AXDND1, AXIN1, AXIN2, AZGP1P1, AZI2, AZIN1, B2M, B3GALNT2, B3GALT4, B3GALT6,
B3GAT2, B3GLCT, B3GNT2, B3GNT7, B3GNT8, B3GNT9, B4GALNT1, B4GALT3, B4GALT4, B9D1, BACC1, BACE1, BACE2, BAG1, BAG2, BAG3, BAHD1, BAIAP2L1, BAK1, BAMBI, BANF1, BANK1, BANP, BAP1, BARD1,
BARX2, BASP1, BATF2, BATF3, BAX, BAZ1A, BAZ1B, BAZ2A, BBIP1, BBS1, BBS10, BBS12, BBS2, BBS4, BBS5, BBS9, BCAM, BCAP29, BCAP31, BCAR3, BCAS2, BCAS4, BCAT1, BCAT2, BCDIN3D,
BCL11A, BCL11B, BCL2, BCL2L1, BCL2L10, BCL2L11, BCL2L12, BCL2L13, BCL6B, BCL7B, BCL7C, BCL9L, BCLAF1, BCO2, BCR, BCRP2, BCS1L, BDH2, BDKRB1, BDNF, BDNF-AS, BDP1, BECN1, BEND3, BEND6,
BEST4, BGN, BHLHE40, BHLHE41, BHMT, BICC1, BICD1, BICD2, BICDL1, BICDL2, BICDL3P, BIK, BIN1, BIRC2, BIRC3, BIRC7, BIVM, BKGD, BLID, BLM, BLOC1S2, BLOC1S3, BLOC1S4, BLOC1S6, BLVRB,
BMF, BMP1, BMP2K, BMPER, BMPR1A, BMPR1B, BMPR2, BMS1, BNC2, BNIP1, BNIP2, BNIP3, BNIP3L, BOC, BOD1, BOD1L1, BOLA3, BOLA3-DT, BOLL, BPGM, BPHL, BPI, BPIFA2, BPTF, BRAF,
BRAT1, BRCA1, BRCA2, BRD4, BRD7, BRD8, BRF1, BRF2, BRI3BP, BRINP2, BRIX1, BRK1, BRMS1, BRMS1L, BRPF1, BRPF3, BRSK2, BRWD1, BRWD1-AS1, BRWD3, BTBD1, BTBD10, BTBD17, BTBD18, BTBD19,
BTBD7, BTC, BTD, BTF3, BTG1, BTG2, BTG3, BTN2A1, BTN2A2, BTN2A3P, BTRC, BUB1, BUB3, BYSL, BZW1, BZW2, C10orf105, C10orf95, C11orf24, C11ORF48, C11orf58, C11orf86, C12orf42, C12orf56, C12orf57,
C12orf71, C14orf119, C14orf132, C15orf40, C15orf61, C16orf86, C16orf95, C17orf100, C17orf58, C17orf75, C18orf54, C19orf12, C19orf25, C19orf44, C19orf53, C1D, C1GALT1, C1orf115, C1orf122, C1orf174, C1orf21, C1orf220, C1orf35, C1orf50, C1orf52,
C1orf54, C1orf56, C1QB, C1QBP, C1QC, C1QL1, C1QL3, C1QL4, C1QTNF1, C1QTNF3, C1R, C1RL, C1RL-AS1, C1S, C20orf203, C20orf96, C21orf58, C21orf91, C22orf23, C22orf46P, C2CD3, C2CD4A, C2CD5, C2orf42, C2orf81,
C3orf18, C3orf36, C3orf49, C3orf52, C4orf33, C4orf46, C5orf15, C5orf22, C5orf34, C5orf63, C6orf120, C6orf62, C6orf89, C7orf25, C7orf57, C8G, C8orf34, C8orf44, C8orf44-SGK3, C8orf48, C8orf58, C8orf82, C9orf163, C9orf40, C9orf43,
C9orf50, CA11, CA13, CA14, CA2, CAAP1, CAB39, CAB39L, CABCOCO1, CABLES2, CACHD1, CACNA1A, CACNA1C, CACNA1S, CACNA2D1, CACNB3, CACNG3, CACNG7, CACYBP, CAD, CADM1, CADM2, CADPS, CADPS2, CAGE1,
CALB2, CALCB, CALCOCO2, CALCRL, CALHM2, CALM2, CALR, CALR3, CALU, CAMK1D, CAMK2D, CAMK4, CAMLG, CAMTA1, CAMTA2, CAND1, CANX, CAP1, CAPG, CAPN1, CAPN10, CAPN15, CAPN5, CAPN7, CAPNS1,
CAPRIN2, CAPSL, CAPZA2, CARD6, CARD8, CARD9, CARINH, CARM1, CARNMT1, CARS1, CARS2, CASC2, CASC3, CASD1, CASK, CASKIN1, CASKIN2, CASP10, CASP2, CASP3, CASP6, CASP7, CASP8, CASP9, CAST,
CATIP, CATSPER4, CATSPERD, CATSPERG, CATSPERT, CAV1, CBFB, CBL, CBLL1, CBLN2, CBR3, CBR4, CBS, CBX2, CBX3, CBX3P2, CBX4, CBX6, CBY3, CC2D1B, CC2D2B, CCBE1, CCDC102A, CCDC107, CCDC110,
CCDC117, CCDC124, CCDC127, CCDC134, CCDC14, CCDC142, CCDC144BP, CCDC144CP, CCDC148, CCDC149, CCDC15, CCDC150, CCDC159, CCDC163, CCDC171, CCDC175, CCDC178, CCDC18, CCDC184, CCDC24, CCDC34, CCDC38, CCDC39, CCDC40, CCDC42,
CCDC43, CCDC47, CCDC59, CCDC6, CCDC63, CCDC66, CCDC69, CCDC7, CCDC71L, CCDC73, CCDC77, CCDC80, CCDC83, CCDC85A, CCDC85B, CCDC85C, CCDC86, CCDC87, CCDC88A, CCDC88C, CCDC90B, CCDC93, CCDC97, CCDC9B, CCER1,
CCL1, CCL27, CCN1, CCN2, CCNA2, CCNB2, CCND1, CCNDBP1, CCNE2, CCNF, CCNG1, CCNH, CCNI2, CCNJ, CCNK, CCNL1, CCNL2, CCNO, CCNP, CCNT1, CCNT2, CCNYL1, CCP110, CCPG1, CCR1,
CCR10, CCS, CCT2, CCT3, CCT4, CCT6A2P, CCT7, CCZ1, CCZ1B, CD14, CD160, CD164, CD24, CD274, CD276, CD2AP, CD2BP2, CD300LB, CD300LG, CD38, CD55, CD58, CD6, CD63, CD80,
CD82, CD8A, CDA, CDADC1, CDC123, CDC14A, CDC14B, CDC16, CDC20, CDC20B, CDC25B, CDC26, CDC27, CDC34, CDC37, CDC37L1, CDC40, CDC42, CDC42BPA, CDC42BPG, CDC42EP1, CDC42EP2, CDC42EP3, CDC42EP4, CDC42SE1,
CDC42SE2, CDC7, CDC73, CDCA3, CDCA4, CDCA7L, CDCA8, CDH11, CDH12, CDH13, CDH2, CDH23, CDH24, CDH4, CDIN1, CDIPT, CDK13, CDK14, CDK17, CDK20, CDK2AP1, CDK3, CDK5, CDK5R1, CDK5RAP3,
CDK8, CDK9, CDKL1, CDKL4, CDKN1C, CDKN2A, CDKN2A-AS1, CDKN2AIP, CDKN2B, CDKN2B-AS1, CDKN2C, CDKN3, CDON, CDPF1, CDR2L, CDRT15P3, CDS1, CDS2, CDV3, CDYL2, CEACAM1, CEACAM3, CEACAM5, CEACAM6, CEACAM8,
CEBPA, CEBPB, CEBPD, CEBPE, CEBPG, CELF1, CELF5, CELSR1, CELSR3, CEMIP, CENATAC, CENPA, CENPB, CENPF, CENPH, CENPL, CENPM, CENPN, CENPO, CENPP, CENPS, CENPS-CORT, CENPV, CEP104, CEP120,
CEP126, CEP135, CEP152, CEP162, CEP19, CEP350, CEP44, CEP57, CEP57L1, CEP70, CEP76, CEP85, CEP95, CERCAM, CERS1, CES3, CES4A, CETN3, CETN4P, CFAP119, CFAP126, CFAP161, CFAP184, CFAP20, CFAP206,
CFAP276, CFAP299, CFAP410, CFAP418, CFAP46, CFAP52, CFAP58, CFAP61, CFAP68, CFAP69, CFAP73, CFAP77, CFAP90, CFAP97D1, CFD, CFL1, CFL1P1, CFLAR, CFLAR-AS1, CGB1, CGB2, CGB7, CGN, CGRRF1, CH25H,
CHAC1, CHAC2, CHAF1A, CHCHD10, CHCHD4, CHCHD5, CHCT1, CHD1L, CHD2, CHD3, CHD4, CHD5, CHD6, CHD9, CHDH, CHEK1, CHEK2, CHLSN, CHMP1B, CHMP2A, CHMP4A, CHMP5, CHMP6, CHN1, CHP1,
CHPF, CHPT1, CHRAC1, CHRM1, CHRNA5, CHRNA7, CHRNB1, CHRNE, CHST10, CHST11, CHST12, CHST13, CHST2, CHST7, CHSY1, CHSY3, CHTOP, CHUK, CIAO1, CIART, CIB1, CIB2, CIDEB, CILP, CIMIP2C,
CIMIP5, CIMIP6, CIRBP, CIRBP-AS1, CIROZ, CISD3, CISH, CITED2, CITED4, CIZ1, CKAP2, CKAP4, CKB, CKLF, CKLF-CMTM1, CKS1B, CLASP2, CLCF1, CLCN2, CLCN3, CLDN1, CLDN11, CLDN12, CLDN2, CLDN23,
CLDN6, CLEC11A, CLEC12B, CLEC14A, CLEC2A, CLGN, CLHC1, CLIC4, CLIP1, CLMB, CLMP, CLN3, CLN5, CLNS1A, CLOCK, CLP1, CLPB, CLPP, CLPX, CLSPN, CLSTN2, CLTA, CLTB, CLU, CLUHP3,
CLUL1, CLXN, CLYBL, CMAHP, CMC2, CMIP, CMKLR1, CMPK1, CMPK2, CMSS1, CMTM2, CMTM3, CMTM4, CMTM8, CMYA5, CNDP2, CNEP1R1, CNGA3, CNIH1, CNIH3, CNIH4, CNKSR3, CNN3, CNNM1, CNNM2,
CNNM3, CNNM4, CNOT10, CNOT11, CNOT4, CNOT6, CNOT6L, CNOT7, CNOT8, CNPPD1, CNPY1, CNPY2, CNPY3, CNPY4, CNRIP1, CNST, CNTD1, CNTFR, CNTNAP1, CNTNAP5, CNTROB, COA1, COA3, COA5, COBLL1,
COG1, COG2, COG3, COG5, COG6, COG8, COIL, COL11A1, COL12A1, COL13A1, COL14A1, COL16A1, COL1A1, COL1A2, COL20A1, COL21A1, COL23A1, COL26A1, COL27A1, COL5A1, COL5A2, COL6A1, COL6A2, COL6A4P1, COL7A1,
COL8A1, COL8A2, COL9A2, COLCA1, COLEC11, COLEC12, COLGALT1, COLGALT2, COMMD2, COMMD6, COMMD8, COMTD1, COPE, COPRS, COPS2, COPS4, COPS5, COPS7B, COPS8, COPZ1, COPZ2, COQ10A, COQ10B, COQ2, COQ5,
COQ6, CORIN, CORO1C, CORO2A, CORO2B, CORO7, CORO7-PAM16, COTL1, COX11, COX14, COX15, COX20, COX4I1, COX6A1, COX6C, COX7A2, COX7A2L, COX7B, COX8A, COXFA4L3, CPA1, CPAP, CPE, CPEB1, CPEB2,
CPEB3, CPEB4, CPED1, CPLANE1, CPN2, CPNE1, CPNE2, CPNE3, CPNE4, CPNE5, CPNE7, CPNE8, CPOX, CPS1, CPS1-IT1, CPSF1, CPSF2, CPSF3, CPT1B, CPT1C, CPT2, CPXM2, CPZ, CRABP2, CRACR2A,
CRADD, CRB2, CRBN, CRCP, CREB1, CREB3, CREB3L1, CREB3L2, CREB3L4, CREB5, CREBBP, CREBRF, CREBZF, CREG2, CRELD1, CRELD2, CREM, CRH, CRIM1, CRIP1, CRIP3, CRIPT, CRK, CRKL, CRLF3,
CRLS1, CRMA, CRNDE, CRTC1, CRTC2, CRTC3, CRY1, CRY2, CRYBA2, CRYBB2P1, CRYBG1, CRYM, CRYZ, CSDE1, CSF1, CSF1R, CSF3, CSHL1, CSK, CSMD3, CSNK1A1, CSNK1G1, CSNK1G2, CSNK1G3, CSNK2A2,
CSPP1, CSRNP1, CSRNP3, CSRP1, CSRP2, CST9, CSTF1, CSTF2, CSTF3, CT62, CTBP2, CTC1, CTCF, CTDNEP1, CTDP1, CTDSPL2, CTH, CTHRC1, CTIF, CTNNA1, CTNNA2, CTNNA3, CTNND1, CTPS1, CTPS2,
CTR9, CTRL, CTSA, CTSC, CTSD, CTSL, CTSO, CTTNBP2NL, CTU1, CTXN1, CUL4A, CUL5, CUTA, CUTC, CUX1, CWC27, CWF19L2, CXADR, CXCL1, CXCL12, CXCL2, CXCL3, CXCR5, CXorf58, CXorf66,
CXXC1, CXXC5, CYB561, CYB561D1, CYB561D2, CYB5A, CYB5B, CYB5D1, CYB5R1, CYB5R4, CYBRD1, CYC1, CYFIP2, CYP11A1, CYP1B1, CYP20A1, CYP26C1, CYP27B1, CYP2A6, CYP2R1, CYP3A7, CYP46A1, CYP4V2, CYP51A1, CYP7B1,
CYREN, CYS1, CYSTM1, CYTH1, CYTH3, CYTH4, CYTL1, D2HGDH, DAAM1, DAAM2, DAB1, DAB2, DAB2IP, DACT1, DACT3, DAD1, DAGLA, DALRD3, DAPK2, DAPK3, DARS2, DAZAP1, DAZAP2, DBIL5P, DBNDD1,
DBP, DCAF12, DCAF13, DCAF15, DCAF17, DCAF5, DCAF6, DCAF8, DCC, DCLK3, DCLRE1A, DCLRE1B, DCLRE1C, DCP1A, DCP1B, DCTD, DCTN1, DCTN2, DCTN6, DCTPP1, DCUN1D4, DCXR, DDAH1, DDAH2, DDB1,
DDHD1, DDHD2, DDI2, DDIAS, DDIT3, DDIT4, DDOST, DDR2, DDX1, DDX10, DDX11, DDX18, DDX19B, DDX20, DDX21, DDX23, DDX27, DDX31, DDX39A, DDX3X, DDX41, DDX42, DDX46, DDX47, DDX49,
DDX5, DDX50, DDX52, DDX55, DDX6, DDX60, DDX60L, DEAF1, DECR1, DECR2, DEDD, DEDD2, DEF6, DEF8, DEFB121, DEFB123, DEFB132, DEGS1, DEK, DEMA1, DENND1A, DENND1B, DENND1C, DENND2C, DENND3,
DENND4B, DENND6B, DENR, DEPDC1, DEPDC1B, DEPDC5, DEPDC7, DEPP1, DEPTOR, DERL2, DES, DESI2, DET1, DFFB, DGAT1, DGAT2, DGCR6, DGKA, DGKD, DGKE, DGKH, DHFR, DHODH, DHRS12, DHRS13,
DHRS3, DHRS4, DHRS4-AS1, DHRS4L1, DHRS7, DHRS7B, DHTKD1, DHX29, DHX34, DHX35, DHX36, DHX8, DHX9, DIAPH1, DIAPH2, DIAPH3, DIP2B, DIPK2A, DIRAS1, DIRAS2, DIRAS3, DIRC3, DIS3, DISC1, DISP1,
DKC1, DKK1, DKK2, DKKL1, DLC1, DLD, DLEC1, DLEU1, DLG4, DLK2, DLL3, DLL4, DLX1, DLX2, DLX3, DMAC2, DMAC2L, DMAP1, DMC1, DMKN, DMPK, DMRT2, DMRTA1, DMTN, DMXL2,
DNAAF1, DNAAF2, DNAAF3, DNAAF9, DNAH3, DNAH7, DNAI7, DNAJA1, DNAJA2, DNAJA3, DNAJA4, DNAJB2, DNAJB5, DNAJB8-AS1, DNAJC10, DNAJC11, DNAJC15, DNAJC16, DNAJC17, DNAJC21, DNAJC22, DNAJC25, DNAJC25-GNG10, DNAJC27, DNAJC27-AS1,
DNAJC6, DNAL1, DNASE1, DNASE2, DNER, DNLZ, DNM1, DNM1L, DNM2, DNMBP, DNMT3A, DNMT3B, DNPEP, DNPH1, DNTTIP1, DOC2GP, DOCK10, DOCK3, DOCK5, DOCK6, DOCK8, DOCK8-AS1, DOCK9, DOK2, DOP1A,
DPAGT1, DPEP1, DPEP3, DPF1, DPF2, DPF3, DPH1, DPH2, DPH3, DPH6, DPH7, DPM3, DPP3, DPP4, DPP8, DPP9, DPY19L1, DPY19L2, DPY19L2P3, DPY30, DPYSL3, DPYSL5, DR1, DRAM1, DRC12,
DRC2, DRC8, DRD1, DRD3, DRG2, DROSHA, DSE, DSEL, DSN1, DTD1, DTD2, DTL, DTNB, DTWD1, DTWD2, DTX4, DUS4L, DUSP1, DUSP10, DUSP11, DUSP12, DUSP13B, DUSP14, DUSP16, DUSP18,
DUSP19, DUSP23, DUSP28, DUSP3, DUSP4, DUSP5, DUSP7, DVL1, DYNC1I2, DYNC1LI2, DYNC2H1, DYNLL1, DYNLL2, DYNLRB1, DYRK2, DYRK3, DYSF, DZIP1L, DZIP3, E2F1, E2F2, E2F3, E2F5, E4F1, EAF1,
EARS2, EBF1, EBF2, EBPL, ECD, ECE2, ECEL1P2, ECHDC1, ECHDC2, ECI1, ECI2, ECSIT, EDAR, EDEM2, EDN1, EDN2, EEA1, EED, EEF1A1, EEF1D, EEF1G, EEF2, EEF2K, EEFSEC, EFCAB10,
EFCAB11, EFCAB13, EFCAB6, EFEMP2, EFHD1, EFNA4, EFNB1, EFNB2, EFR3B, EGFEM1P, EGFLAM, EGLN2, EGR1, EGR2, EGR3, EHBP1L1, EHD1, EHD2, EHD3, EHD4, EHMT1, EI24, EID1, EID2, EID2B,
EIF1, EIF1AD, EIF1AY, EIF1B, EIF2A, EIF2AK3, EIF2B2, EIF2B4, EIF2B5, EIF2D, EIF2S1, EIF2S3, EIF3D, EIF3F, EIF3G, EIF3J, EIF3L, EIF4E, EIF4E2, EIF4EBP1, EIF4EBP3, EIF4ENIF1, EIF4G3, EIF4H, EIF5,
EIF5B, ELAC2, ELAVL3, ELF3, ELF5, ELFN1, ELFN2, ELK4, ELL, ELL2, ELL3, ELMO1, ELMO2, ELMO3, ELMOD1, ELMOD2, ELN, ELOF1, ELOVL1, ELOVL2, ELOVL3, ELOVL4, ELOVL7, ELP2, ELP3,
ELP5, ELP6, EMC6, EMC8, EMC9, EME2, EMID1, EMILIN1, EML1, EML3, EML5, EML6, EMP2, EMP3, EN1, ENC1, ENDOD1, ENDOG, ENG, ENKD1, ENKUR, ENO1, ENO1-AS1, ENOPH1, ENOSF1,
ENOX1, ENPP1, ENTPD3-AS1, ENTPD4, ENTPD6, ENTPD7, ENY2, EOGT, EOLA2, EP300, EP400, EPAS1, EPB41L2, EPB41L4A, EPB41L4A-AS1, EPB41L4B, EPC1, EPC2, EPCIP-AS1, EPDR1, EPGN, EPHA1, EPHA2, EPHA4, EPHA5,
EPHA6, EPHB1, EPHB2, EPHB3, EPHB4, EPHB6, EPHX1, EPM2A, EPM2AIP1, EPN1, EPN3, EPO, EPOR, EPPIN, EPPIN-WFDC6, EPRS1, EPS8, EPS8L2, ERAL1, ERAP1, ERAP2, ERBIN, ESS2, FAAP100, FAAP20,
FAM194C, FAM241A, FAM241B, FIMP1, FMC1, FYB2, GOLM2, GON7, GPAT4, GRK2, HDHD5, HDHD5-AS1, HDIP1, HIKESHI, HOATZ, HPF1, HROB, IFT38, INAVA, INTS15, INTS6L, IRX2-DT, KCNJ5-AS1, KICS2, KNL1,
KYAT1, KYAT3, LIAT1, LINC01621, LINC02210, LINC02716, LINC02870, LINC02872, LINC02875, LINC02908, LINC02913, LINC03040, LINC03042, LTAP1, MACIR, MAIP1, MEIOC, MIDEAS, MIR1915HG, MIR646HG, MISO1, MIX23, MOSMO, MRNIP, MTNAP1,
MTRES1, MUCL3, MYG1, NAXD, NCBP3, NKAPD1, NOCT, ODAD1, ODAD3, ODAPH, ODR4, PCOTH, PEX39, PGCKA1, PIERCE1, PKD1L1-AS1, POLR1G, POPDC1, POPDC1-AS1, POU2AF3, PRMT2IP, RAB5IF, RBIS, REX1BD, RIGI,
RMC1, RRM2, S1PR3, SAXO5, SGF29, SLF1, SLIRP-OT1, SMIM29, SNHG28, SPACDR, SPMIP4, SPRING1, STMP1, STUM, TCIM, TEDC1, TEX55, TLE5, TMEM250, TMEM266, TMEM267, TRAPPC14, TRIR, TRMO, TSPOAP1,
UQCC4, UQCC6, UTP25, VMA22, VPS35L, VPS50, VSIR, WHRN, XTBD1, YJU2, YWHAH-AS1, ZFTA, ZFTRAF1, ZNF22-AS1

Gene list: CTCF_fibroblast of skin of abdomen_hg19_1
